Organism: Homo sapiens
Source: Probes & Drugs

Targets (4):
- ACOX1 (acyl-CoA oxidase 1): inhibitor; biochemical pActivity 5.85
- MAPK14 (mitogen-activated protein kinase 14): biochemical pActivity 7.06
- FN3KRP (fructosamine 3 kinase related protein): inhibitor; biochemical pActivity 5.97
- AIFM1 (apoptosis inducing factor mitochondria associated 1): inhibitor; biochemical pActivity 5.98

Compound: GW820759X
